Organism: Mus musculus
Source: Enrichr library JASPAR PWM Mouse 2025
Set type: genes with a predicted binding motif of a transcription factor near the promoter
Resource: https://jaspar.elixir.no/

Genes (2499):
Tbca, Ppp2r5a, Hsp90b1, Hsd17b4, Akap5, Il15ra, Or6c6, Pde11a, Nlrp10, Zzz3, Patl2, Rpap3, Chchd5, Or10g3, C1QTNF9B, Kmt5a, Cbr1, Rplp1, Il20rb, Arfgap1, Selenbp1, Ankmy1, Zftraf1, Ndufa7, Manea,
Zyx, OR8H3, Ctxnd2, Or4f17, Plxnd1, Pbrm1, Morf4l2, Arhgef38, Yju2, Prrx2, SPATA31F1, Zbp1, Myef2, Shoc2, Spmap1, Dytn, Sh3bgrl, Usp25, Tmem205, MORC2, Slc16a12, Tmem169, Rrn3, Txn2, Sec23ip,
Ticam1, Pcdha8, Ttc38, Palmd, Rgsl1, Ccdc106, Sap130, Tulp4, Nrn1l, Dvl3, Mrpl47, Senp2, Marchf2, Baz1a, Rora, Nlrp3, Uchl3, Or5m11, Fgd5, Dusp22, Nek8, Rbmxl1, Epg5, Klhl40, Slc2a6,
Dmtf1, Thoc5, Med20, Stard3, Cenpi, Lmntd1, Bfar, Hoxa2, Myg1, Tmem218, H1f2, Mrps35, Rpgrip1, ZNF34, Ext2, Itk, Otof, Gsdmd, Ypel1, Or10c1, Itgae, Bcl11b, Etf1, Agpat5, Tnp1,
Slc25a21, Btbd16, Kcnh8, Crat, Ifnar1, Rab29, Dnah17, Wnk2, Fbxo15, Degs1, Zmat1, Tac4, Czib, Mdm4, LILRB5, Smim39, Tfrc, Lrrc61, ZNF845, Pdlim4, Dcdc2b, Cwf19l1, Coasy, Dedd2, St8sia3,
Acsbg2, Mapk1, Snx15, Ppp4r3c1, Ccer1, DDTL, ZNF780A, Spice1, Tectb, Krt16, Prkar2a, Stc1, Fgfr4, Filip1l, Abhd14a, Zc3h8, Catsper2, Bcl2l12, Mocos, Pde4c, Ephx1, Kcnj16, Tmem270, Nudt16, TRIM6-TRIM34,
Mtm1, Cpa1, Gtf2f1, Cycs, Klrb1, Enthd1, Amhr2, Klhl12, Fastkd2, P2ry2, Syndig1l, Pde9a, Gamt, PPP1R2B, Nhlh1, OR2T5, Mnmip1, Trmt9b, Noazfp, Tmem92, Clec4a2, Cd79a, Cables2, Zfpm1, Fzr1,
EIF3CL, BOD1L1, Dsn1, Ylpm1, Etv3, Timm50, Spag1, Bbs4, Fnbp4, Tmem72, Pax9, Lyve1, Serpinc1, Akr1b10, Cyp4b1, Stx6, SMIM47, Klk1, Acbd5, Pgm2l1, Snx13, Potefam1, Cybrd1, Sbds, Pex39,
Tceal9, Tet3, Pigm, OR4X1, Phb1, Osbpl1a, Rhebl1, Cwc22, Cnrip1, Aspdh, Bnip2, Pds5b, Ogn, Rnf7, Rps17, TAS2R13, Brdt, Hkdc1, Trpm7, Spata31h1, P2rx7, CYP2A7, Wdr35, Pi4kb, Sycp2,
Bphl, Bud31, Fxr1, St6galnac4, Atp5po, Tmem253, Cimap1a, Zbtb12, Lrfn4, Tle6, Slc20a2, Fgf4, Bnip3l, Rpl38, Ndufs7, Abcb1b, Tpsb2, Snrnp27, Fem1c, Cadm2, Wsb2, Apoc3, Lzic, Ifngr1, Arhgap19,
Drc10, Akap13, Map6, Rabepk, Dusp21, Synj2, Grid2, Lrrc4, Aspm, Sgk3, Tns4, A1bg, Pcdhb5, Comtd1, Npr2, Hmcn1, Taf6l, Cplx4, Prpsap1, Ccdc134, Mettl4, Ddx23, Nppc, Tmem200c, Mettl16,
Ttc36, Cox6b1, Brcc3, Polg2, Tmem239, Sdhaf1, Cnot8, Snapc1, Hormad2, Pacs2, SERPINA1, Tada1, Tox4, Afg2b, Tmem91, Lnp1, Smim19, Mettl24, CHD9NB, Il11ra1, Galnt12, Rcc2, Cks2, Pidd1, Or1d2,
Or4l1, Slc4a10, Arl16, Fbln1, Plppr5, Erfe, Tram2, Csrnp3, ZNF446, Fchsd2, Cfap276, Gsdma, Sap30bp, Csta1, Rnf141, Zfp36, Khk, Synpo, Dhtkd1, Slc4a1ap, Or4c11, Clpx, Ufm1, Rhbdl2, ZNF429, Vstm2b,
Tssk6, Heyl, Arf5, Cox8a, Mapkap1, Foxn4, Saxo5, Zfyve19, Srsf1, Ttyh2, Washc4, Stra6, Cep295nl, Eif4a3, Ggcx, Tssc4, Naalad2, Acy3, Ankrd44, Tulp2, Blm, Ly6g6f, Kif18a, Spata2l, Comt,
Ccdc66, Rab1b, Blvra, Atg4c, Prdx5, Serpine3, Raet1e, Lrp12, Alkbh5, Bmp3, Aqp2, Cby2, Cimap1c, Arhgef12, Nr0b1, Tmem134, Tdrd9, Tex11, Plp1, Mcmdc2, SUPT20HL2, Lcn12, Nlrp1a, Pnpla8, Pzp2,
Pak1ip1, Slc25a38, Fam13c, Spata17, Mrps2, Tesmin, Nedd4l, Lin7b, Irgm1, Nlrp2, Pla2g3, Bola1, Dab2, Doc2a, Or8b12, Matn1, Thap4, Havcr1, Vmp1, Supv3l1, Tmed6, Ankrd23, Ocstamp, Nudt5, Tmem63a,
Bag3, Slc25a19, Ccdc87, Skic3, Riox1, Tbc1d23, Dop1b, Dnajb13, Entpd4, Gdf3, Psmf1, Tgfa, Trafd1, Elof1, Gria1, Mylk, Mlkl, T, Ddx19b, Setdb2, Xpr1, ZNF597, Chpf2, Atg14, Pabpn1,
Tsks, Antxrl, Akap4, Ap1g1, Tigar, Amot, Sat2, Cklf, Homer3, Fuz, Nupr1, Rps11, Klhdc4, Hhla1, Iho1, Poglut3, Kti12, Sstr4, SLFN12L, Pgghg, CYP3A5, Rad18, Rgs9bp, Foxl3, Hoxa7,
Kat8, Trim28, L3mbtl2, Akap9, Csde1, Pdf, Fxyd1, Pcdhga5, Ell2, Eapp, Pklr, FTL, Xrcc1, Atg2a, Glb1l, Nanos3, Coq10a, Prrc2b, Or51b6, OR7G3, Gchfr, Zxdc, Slc37a4, Efcab7, Gabpa,
Or4d5, Ezr, Slc34a2, Il17re, Aldh1a1, Btbd2, Ffar1, Utp25, Mrpl42, Derpc, Zfp473, Prdx3, Slc22a6, Erich4, Smg9, Fam111a, Wdr54, Rngtt, Styx, G6pc1, Krt14, Spmip10, Ctu1, Serp2, Tbc1d14,
Npl, Ca5a, Rbx1, Cyp26b1, Tmem178, UGT1A3, Ascl4, Atp5f1c, Ergic3, Ccdc107, Agtrap, Bnip3, Mmp19, Adh7, Heatr9, Agmo, Cyp4f18, Pdgfc, Usp11, TUBA3C, Smyd1, Prpf38a, Rrp1b, Rps6ka3, Higd1b,
Fsip1, Gnl3, Afg1l, Emp1, Pcyt1a, Kifc2, Or8a1, Bnip5, Dsg1a, Mad2l1bp, Rbpms2, Antkmt, Tnip1, Adgrl4, Pdzd2, Cenpn, H1f8, Trpm6, Ms4a3, Fam186a, Slc20a1, Zscan21, Dct, Nr0b2, Tedc2,
Champ1, Tal1, Dph2, Pcbp3, Fabp12, Mettl15, Gsta5, Gls2, Eef2, Fadd, Slc23a1, Chrm4, Cks1b, Trim72, ZNF721, Fscn1, Fbxo33, Ly6g5c, LOC107987479, Cxcl3, Micos13, OR10AG1, Gal3st1, Gadd45gip1, Gimap5,
Ulk3, Prss55, Adora2b, Rdh11, Itih6, C3ar1, Phb2, Sys1, Sf3b5, PMF1-BGLAP, OR2AK2, Galnt2, Miga2, Cox4i2, Csrp1, Or1s2, OR4C45, Aebp2, Cd209a, Lrr1, Lynx1, Anxa6, Arpc1b, Zfp865, Eps8l3,
CYP2J2, Art5, Zfp428, Scn4a, Mbtps1, Msn, Ddrgk1, Bhlha15, Slc22a13, Kash5, Osbpl11, Dexi, Gpr87, OR5F1, Ufd1, Fpr2, Thra, Ccdc201, Hebp1, Amn1, Mboat4, Npas1, Ogdhl, Slc25a18, Tomm22,
Padi6, Aqp6, Lamp1, Fmn2, Yif1b, Pttg1, Fzd5, Dus2, Dmbt1, Med12, Ddias, Dnaja4, Cgn, Creb3l3, Pinlyp, Vash1, Dcp2, Sult2a1, Hadh, Slc15a1, Il17f, Hus1b, Cplane2, Abcb11, ERVFRD-1,
Shbg, Pi16, Mtfr1, Exosc9, Sft2d1, Pnoc, Gnpda1, Pcdha6, Aars1, OR52E6, Ascc3, Nmnat1, P2ry10, Slc5a9, Cenpw, Or2w1, Jmjd1c, Clhc1, Mrpl16, Vwce, Tcp1, Wdr24, Wwp2, Pde4a, Steep1,
Ctnna1, Acoxl, Pacsin2, Chrac1, Acp4, Vsig2, Pja1, Insl3, Cel, Spmip2, Or8d2, Or8d1, Musk, Neu2, Terb2, Xrcc6, Lpcat1, Kdm5b, OR4C46, Cyb5b, Sh3bp1, Gadl1, Pigyl, Slpi, Ascc1,
Ngly1, Ttf2, Gsx2, SLC5A4, Ccdc12, Tmem61, Cnih4, Gnai2, Spns1, Ntn1, Eif5a2, Sycn, Pmepa1, Mrgprx1, Nedd8, Or9k2, Syt12, Slc24a3, Anapc5, Idi2, Bloc1s3, Mrpl34, Rnaseh2c, CLCA4, Gyg1,
Mfge8, Tspan31, Kcna3, Srsf10, Fam174a, Rnase6, Fam234b, Pura, Prkcg, Ppp2ca, ZNF180, Or2ag2, Vac14, Pabir1, Gfra3, Rps2, P3h1, Fbxo21, Clcc1, Asb6, Pnliprp1, Galntl6, Slc36a2, OR7A17, Vhl,
Acaa1a, Hook3, Prkcsh, Or4e2, Dhps, Aadacl4, Atrnl1, Prm2, Lamtor1, Rbsn, Lyrm2, Sebox, Uroc1, Bysl, Rdh13, Prlhr, Prxl2b, Adgrf3, Myh1, Utp4, Npepl1, Plcd4, Spmip8, Gpr156, Tbc1d2b,
Fbxw9, Mlf1, Hdx, Lsm3, Hnrnpf, Optc, Cpa4, Rnf26, Zfp691, Rfc2, Sfxn4, Htr3a, Ift54, Acot9, Nprl3, Usp45, Zc3h6, Siae, Hvcn1, Bdh1, Nbas, OR10K1, Dbndd2, Trpv4, Pcdha11,
DYNLT1, Acox2, Ugt1a6a, Rps28, Tmem179b, Prom2, Ythdc1, Magohb, Vps4a, Itih3, Trmt61a, Tmem242, Pcyt2, Sec14l3, Msra, Angptl1, Stk16, Slc38a3, Rpsa, Brip1, Manbal, Oxsm, Hdgf, Ulk1, Sae1,
SFTPA2, Top1, Liat1, Polr3f, Sfrp4, Ambra1, Kcns1, Grep1, Prnp, Fxyd2, Med12l, Zfp354a, Otop2, Ubtfl1, Gtpbp3, Col11a1, Tepsin, Mpeg1, Gtf2e2, Arhgdig, Casp6, KRTAP4-3, Msto1, Atp6v1g3, Ppp1r27,
Ints10, Wfs1, C4a, OR5H15, Tcf7l2, Enpp6, Klf1, Dsg4, Aadacl2, Ino80b, Kctd15, Or4c12, Mlst8, Hemgn, Pmis2, Zfat, Efna4, Samm50, Dennd2d, Rpl6, Osbpl7, Rrs1, Or10a2, Pif1, Tph2,
Dlgap2, Pla2g6, Cd200r1, Slc10a5, Krtap5-2, Trim46, Gcnt1, Dnajc17, Msgn1, Bglap, Ccdc120, Grhpr, Gsg1l, Rimklb, Nphs2, Alpk2, Spryd4, Ppp2cb, Syngr1, Abcc1, Cryba4, Prss33, Ltbp4, Ndufa3, Sytl3,
Mpdu1, Tmem17, Tnni1, Cd300lf, Fbxw20, Kctd20, Crkl, Snf8, Pgpep1, Ncapd2, Nop16, Fdxacb1, Egfl6, Rbpj, Slc34a1, Kdm8, Tmem82, CES2, Pfkfb4, Lrrc71, Colec12, Pmp22, Pxmp2, Ppp1r13l, Pcdhga10, Zmynd10,
Dtwd2, Ssh3, Zc3h12a, Ect2l, B3galnt2, Sox17, Dlgap1, Lamtor2, Col2a1, Ankrd54, Ubr4, Pdpk1, Rnaseh2b, Bricd5, Cbfa2t2, Pom121l2, Ppy, ZNF510, Mfsd12, Adam20, Lmbrd1, Pkn1, Dapl1, Fam50a, Srsf4,
Pdcd1, Vsig10, Slc61a1, Nlrp5, ARPC4-TTLL3, Dph7, Lsm4, Rfx8, Acot8, Plcb3, Usp32, Ctc1, Snapc5, Galk1, Csf2, Pde1a, S100a3, Gcgr, Ccdc68, Krtap7-1, OR51T1, Aco1, Rsph10b, Iba57, Med27,
Gprc5b, Rab33b, Phf14, Rwdd2b, Ctsh, RSPH3, Zfp526, Plin4, Nhlrc4, Nop58, SERPINA3, Opcml, VN1R4, ZG16B, Man1b1, KIR2DL4, Nanos1, Anapc15, Efemp2, Prss54, Pabpc1l, Hsd17b14, Clec1b, Uhrf1, Ndufc2,
Rnase1, Rec8, Hal, Catip, Gpr141, B2m, Araf, Stip1, Il5, Tmem161a, Tmem232, Itgb4, Foxj3, Dgke, Rhcg, Slc12a5, Aifm1, Ccr6, Lgals3, Siglece, Pomp, Aopep, Kctd14, Cdc34, Mmab,
Senp6, Mrpl10, Napb, Crls1, Ddx56, Acot1, Haus5, Rpf2, Fkbp6, Ivd, Pgap6, Cbarp, Tnfrsf1a, Acads, Ccdc78, Shfl, Tmem161b, Lck, Dnajb9, Ccr8, Eif2b3, Mmp13, Nedd1, Atp6ap1, Edn2,
Xpc, Cep41, Gpr174, Spast, Mapk1ip1l, Tbc1d13, Fanci, Eif2ak4, Agmat, Psd2, Naif1, Cutc, Samd4, Polrmt, Higd2a, Or4s2, Tvp23a, Srgn, Pecr, Psmd12, Kdf1, Tbxa2r, Heatr3, Nek10, Ufc1,
Trim54, OR7G2, OR5P3, Eif4g1, Fundc2, Slc35c1, Mall, H2al3, GTF2H2C, Adra2a, Rnf126, Fdx2, F8, Msantd5, Vwa3a, Aoc1, Mageb6-ps, Kmt5c, Col4a4, OR10H2, Cep192, Magea10, Ss18l2, Gcm1, Mthfd2,
Itpkc, Lztr1, Ccr1, Ms4a2, Lrrc25, Ifnl2, Gpx1, Mlxipl, Itpr2, Psmd4, Catsperh, Lats1, Nqo1, Tmem170b, Ssc4d, Echdc3, LYZL2, Tnfrsf25, Traf3ip3, Il36b, Trabd, Xrcc2, Tmem53, Eci2, P2ry1,
Atad2b, Sycp2l, Rnf151, Smim31, Coq5, Nelfa, Ciao1, Psma2, Birc3, Acsf3, SERPINB3, Atp6v1e2, Dimt1, Ddr1, Mgst2, Tert, Fabp3, Pon3, Lime1, Rxfp4, Actr8, Prelid2, Atg4a, Snx10, Plbd1,
Socs4, LY6S, PRAMEF7, Tefm, Spcs3, Dnlz, Liph, Aldh3b1, Rnd2, Madcam1, Erg, OR7G1, Alyref, Abhd14b, Adamts17, Gucy1b1, Lyzl4, Cryba1, Fgf23, Hspa1b, Eef1a2, Elane, Fbh1, Slc6a3, Uevld,
Atp5mj, Slc6a20b, Sult4a1, Lrch3, Tomm20l, Brms1l, Trdmt1, Slc27a5, Kcns3, Vwa5b2, Tubd1, Krt15, Rbmx, Tbx4, OR5BS1, Cend1, Bpifc, Ankrd37, Apol7a, Nlrp4e, Wdr77, Idh3g, Lrfn3, Arpc3, Golt1a,
Or6b3, Wdhd1, Ccl27a, H2bc13, Hdhd3, Slc38a1, Bbc3, Pdhx, Hdac3, Fcamr, Csf2rb, Gramd2b, Pcmt1, Prss53, Ddx55, H2bc18, Tlcd5, Alox12, Plekhg5, Gabrr1, Klrc1, Upk3b, Ramac, Saa4, Or5b3,
Metrnl, Ttpal, Tex13b, Atad5, Dkk1, Tmem126b, Or5an1, Glipr1l1, Pigq, Ube2v2, Ppm1a, Nfkbiz, Slc5a10, Nop53, Grk1, Irak1, Klb, Tec, Ddi2, ZNF724, Rasl11a, Fam76a, Gsdmc, Spop, Cidea,
Ttc32, Tcaf2, Zranb1, Hrnr, Mier3, G6pc2, Ppp1r26, Pheta2, Mocs1, Znhit3, Tmem51, Aox1, Ang, Ptch2, RHCE, Trim13, Fyco1, Odad2, Evc2, Cmc2, Snrpa1, Nsmce1, Kbtbd4, Ift38, Niban3,
KIAA0040, Polr1d, Gpr179, Ifrd2, Hsd3b1, Prickle2, Kdm4c, Arid5a, Pfkm, Ldhd, Rexo4, Mphosph6, Slc30a3, Strn4, Tsc22d2, Kctd21, Cd177, Mllt6, Cib4, Cacna2d4, Erlin2, Mafk, Snx20, Trmt44, Tnnc2,
Cnga2, Apoo, Aldh1a2, Cfap107, Dpep2nb, Mtnr1a, Dok3, Trpc5, Pprc1, Agpat4, Zfp628, Fam151a, Stx8, Zfp775, Dgkh, Cd69, Trappc9, Phf24, Sirt1, Phlpp2, Snupn, Mtg1, DCAF4L2, Gmfg, Syce2,
Gclc, Tmprss6, Plpp3, Hemk2, Rpl39, Or52a5, Alg13, Cd247, Or4k15, Cyp2r1, Cmtm8, Pyroxd2, Ear3, Nagk, SERPINB1, Gjb5, Odad3, Lrrfip2, Rlbp1, Rps9, Acp6, Slc9a7, Or4d10, Ppm1k, Asprv1,
Map7d2, Lrrc46, Ube2z, Kansl1, Brat1, Dhrs7, Col15a1, Atp13a3, Hspa9, Smyd5, Commd7, Fam131c, Klf17, Fscn2, Carmil2, Dclk2, Slc6a17, Pdcl2, Cd37, Smco2, ZNF398, Nppa, Dot1l, CTAG1B, Fcna,
Cdk12, Sdhb, Ovgp1, Epor, Nccrp1, Tnni3, Pm20d1, Ercc3, Tesc, Slc6a11, Prcp, Cfap52, Gstp1, Tdrd1, Actl6a, Rfpl4b, Lrrc32, Or2l13, Arl15, Pcsk7, DEFB4B, Ngrn, Arl2bp, Cnnm4, Krt33a,
Spam1, Ube2q1, Slc11a2, Uqcc5, Pla2g1b, Pld3, Calcoco2, TCP10L, Herc1, Trp53rkb, Golga3, Hspe1, Chchd2, Scpep1, Fam124a, Mageb16, Hgs, Kbtbd12, Aph1b, Sdsl, Clec2d, Taf1b, Pla1a, Whamm, Mrpl40,
B4galt5, Kctd19, Polr1e, H2ac4, Ddah1, Trim40, Mplkip, Ung, Csn1s1, Cyth3, KRTAP13-3, Pdcd1lg2, Ap3m1, Eno1, Fam114a1, Or6c65, Nat8, Mdn1, Mycn, Aqr, Gpr142, Fbxo27, Gdap1, Myo1f, Smarcb1,
Mrpl18, Dnmt1, Extl1, Uba2, OR5K2, Slc30a10, Mbl2, Ptpn20, Atp2a1, Lhcgr, Zc3hav1, Guca1b, Serpina1f, Dhrs7b, Snn, Crot, Gpatch1, Lysmd4, Ccdc194, Mdfic, Or2y1, Klhl34, Aifm3, Ccnjl, Dhx16,
OR4X2, Crb3, Cab39l, Pgls, Slc39a3, Cela1, Krit1, Ncoa3, CCL23, OR5K4, Palm3, Gzmb, SLC22A9, Dlx4, Nmrk2, Slc25a15, Nxph1, Selenom, Or10w1, Kynu, Mdh1b, SPIN2B, Nanos2, Cstb, Tars2,
Mapk8ip3, Thnsl1, Larp4, Sec14l4, Prr5l, Mrpl30, Pcbd2, Arsk, Selenok, Xcr1, C2cd3, Aptx, Elovl6, Pla2g5, Cog6, Hacd2, Mief2, Fam237b, Dux, Spata31g1, Rabep1, Ric3, Syp, Or52r1, INS,
Ptcra, Neurl3, Cdk2ap2, Coro1a, Dnmt3b, Itih2, Mon1b, Ube2g2, ZNF469, Ifitm10, Apip, Mob1a, Bloc1s6, Magee2, Emc9, SLFN11, Srrm3, Tyk2, Cxxc1, Def6, Gml, Dnajc5g, Psmd1, Trp53inp1, Apoc2,
Cdca8, Fam193a, Defa6, C8g, Or5k3, Slc44a5, Aadacl3, MS4A6A, Parp1, Slc22a5, Pth1r, Tff1, Pnn, FAM9B, Bnip1, Trpv2, Mrps30, Specc1, Lypla1, Pip5k1a, Kics2, Polr1g, Rassf6, Msantd4, Dagla,
Dscaml1, Dclk3, DEFB121, Larp1b, Prodh2, Crx, Arx, Dok7, Mboat7, Plb1, Zfp143, Lhfpl3, Klhl30, MIURF, Slc25a35, Smc4, Abcc6, Hsd17b6, Tamm41, Il23a, Glt6d1, Zyg11a, Akt2, Ubqln1, Cst3,
Oas1b, Coro1c, Sec14l2, Ctps1, Gask1b, Decr2, TCL1B, Usp39, Iars1, Fdft1, Adora2a, Tex19.1, Pkn3, Hpdl, Eipr1, Hnf1a, Pyroxd1, Uba52, Cd164l2, Rrp9, Pla2g15, Ube2n, Pcgf5, Luc7l, Ifna7,
Sbf1, OR11A1, Nfatc3, SLCO6A1, Loxhd1, Sftpd, Acd, Jagn1, Arhgef1, Plac8l1, Sh3yl1, Ccdc74a, Adnp2, Ces1g, Arl14ep, Aars2, Pcsk4, Psme3, Obp2b, Prss23, Bcl2a1a, Paf1, Xirp1, Tusc2, Cdhr4,
Wnt2, Cox5b, Acp2, Trmt2a, Cdon, Fam149a, Smim5, Mogat2, Alkal2, Cdh17, Hddc3, TNFRSF10D, Ndufaf1, Slc4a9, Gapdh, Capstert, Medag, Ltb4r2, DEFB105B, Iyd, Ppme1, Anapc1, Ramp2, OR7D4, Lipt1,
Ltbp3, Gdf5, Batf, Pofut3, Pld6, Eif3i, Atxn2, Map2k7, Gtf3a, Kprp, Wfdc11, Tspan32, Cd22, Adad2, ZNF274, Ism2, Zc3hc1, Bicdl2, Chia1, Actl6b, ALPP, Uqcrq, Mrap, OR4C16, Asb5,
Ms4a13, Cetn1, Sowahd, Phf11, Ring1, Gjd4, Pcdh12, Nfat5, Treml2, Coq3, Spata45, Katnal2, Or5ap2, Rhbdl1, Zc3h14, ZNF839, Mcrip2, Gnptg, Cdk19, Lrguk, Or10ad1, Tlcd4, Dync2i2, Sirt2, Tmem44,
Uggt1, Smim13, Phgdh, Rln1, Tonsl, Mmadhc, Parvg, Pnldc1, Abhd16a, Pth2, Fkbp8, Or5al1, Pias1, Trappc6a, Pdxk, Chst15, Armh3, Irak1bp1, Slc26a9, Slc48a1, Ripor3, Lrrc38, Mthfd1l, Greb1l, Vps72,
Zcchc13, Pgbd5, Tmie, Cdrt4, Trappc3l, Psd3, Prl, Rnft1, Lrg1, Secisbp2l, Coprs, Acadl, Sod3, Tsr3, Tgfb1i1, Pmel, C1rl, Atp5mc3, Fkbpl, Niban2, Nfkbid, Kiss1, Garin5b, Atp5pf, Dqx1,
Maob, Gbp6, Mrto4, Miox, Pde7a, Trim43b, Zc3h10, Lrrc45, Pxylp1, Aurkaip1, Wdsub1, Plscr3, Esyt2, Rnf182, Tspan10, Ebf4, Ttc5, Ndufab1, Lrrc34, Eya3, Cfap161, Or10a3, Chtf8, Spata6l, Zfp239,
Als2cl, Mybpc2, ATP5MGL, Ssr4, Pttg1ip2, Hmgcs2, Tmem127, Spink7, Spock3, Mrps18b, Zbtb32, OR5T2, Dusp10, Pxmp4, Otud6a, Rbm17, Kansl3, Tiprl, Ucma, Gp1bb, Map4k5, Ecm1, Cops6, Cmss1, Daam1,
Fancm, Agxt, Ndufa12, Or10g9, Vps51, Or4c15, Ackr2, Or6c70, LRRC37A2, Fhip2b, Pdia3, Tmem220, Or3a1, Med15, Pkp2, Bmp6, Ccdc175, Psmd13, Usp48, Fes, Soat1, SETSIP, Chdh, Angptl8, Eif1ax,
Crtam, Atp5f1e, Cul2, Vta1, Tmprss4, Adamtsl3, Ndufa10, Ralgapb, Col9a2, Serpinb9, Clec12b, Abraxas1, Gmpr2, Polr1a, Scn1a, Trim56, Dido1, Naga, Pigu, Cpxm2, Slc35b2, Rps6kb1, Tacr3, Tceal6, Sp5,
Blzf1, OR7E24, Syne2, Brca1, Cfh, Mefv, Iqcn, Sctr, Vps33a, Bscl2, Nsd3, Slc6a2, Asb16, Hbs1l, Or51m1, Tbc1d9b, Grin3b, Tbc1d22a, H2ax, OR5AC2, Rcan1, Apol6, Tank, Fam199x, Stard3nl,
Krtap4-1, Recql5, Lrrc69, Egfl7, Mcm7, Adamts1, Rtkn, Tcaim, Mier1, Ms4a8a, Ocel1, Pex11g, Tfip11, Phactr3, Gabrr2, Rps6ka5, Sco2, Crb2, Cd101, OR4A16, Rpl37a, Rnf139, Phka1, Uprt, Banf2,
Rapsn, Slc17a7, Trim5, Ssu2, Stk35, Or10x1, Emc1, Slc6a9, C1ra, Abcc12, Ghdc, Cers4, Msantd1, Or5d18, Osbpl5, Tyms, Ak1, Dppa2, Duoxa1, Nusap1, Sec24b, Frat1, Clrn2, Tacr1, Pcdha1,
Pcdha2, Cd180, Ddx19a, Map3k10, Mrpl51, Dnase1l3, Rpl18a, Dpep2, Usp35, CYP2F1, Prss2, Trim27, H2bc4, Rpn1, Sycp3, Ubl5, Ncr1, Gpha2, Apoc1, Pla2g12a, Acad10, Slc35f2, Zkscan2, SSX4B, Ankib1,
Chrna4, Polr1b, Hsf4, OR5W2, Kat2b, Ift80, Smim12, CLEC4C, KRTAP4-5, Cpsf7, Clmp, Msantd2, Copz2, Gata1, Naa15, Spem1, Fhl2, Ddx4, Proser3, Mcl1, Prss56, Tbc1d21, OR14C36, Clps, Incenp,
Parm1, Masp2, Plxna3, Rps15, Mmachc, Ranbp6, Mrpl41, H4C15, Nvl, Wasf3, Mcm6, Sapcd2, Rft1, Supt20, Zfp414, Ankrd16, Gpr17, Oxct2a, Klk6, Gkn1, Zswim4, Ptpn1, Bbip1, RAET1G, Rmc1,
Or1n1, Ncapg, Noto, Ripk2, Ykt6, Psmc4, Apeh, TAAR8, Sirt3, Slc16a11, Gusb, Rnaseh1, Hint3, Mxd4, HLA-DMB, Eif2b5, Ceacam16, Hdac11, Hdhd2, Ecm2, Pycr3, KRTAP10-11, Meltf, Pard3b, Cdan1,
Stx18, Olah, Tas2r146-ps1, Galp, Prim1, Cbln3, Spem2, TRIM22, Slc38a7, Slc1a1, Cd244a, Ptpn13, Slx4ip, PGAM4, Timcc, Urm1, Havcr2, Teddm1a, Btc, Il18r1, Ythdf3, PRR23B, DEFB131B, Ipo7, Mrpl33,
Rassf9, Spsb2, Ccs, Kcnf1, Dgkb, Cpt2, Bpifa2, Izumo2, Ska1, Cox6c, Ldhb, Arl6ip1, Ccdc33, Cnot10, Or8k3, Tent2, Prdm11, Coxfa4, Wdr59, Ndufb5, Prss27, Plet1, OPN1MW3, Ephb4, Fhit,
Palm, Pfdn5, Ccdc61, Leprot, Fitm1, Cstpp1, Fanca, Snx31, Tmem234, Pnma8b, Taf1d, CYP4F8, Tmem171, H2ab2, Fosl1, Syk, Grxcr2, Gstm1, Ugt1a7c, Atp9b, Slitrk3, Tek, Lnpk, Mrps9, Haus7,
Lims2, Hdac5, Mark4, Hyal3, Nr1h3, Ankrd35, Or9i1, Krt4, Ptrh2, Trmu, Slc39a2, Gnrh1, Ppil2, ZNF233, Pcdh18, Myt1, Trh, Necab3, Cers1, Rnf5, Capn12, Sstr5, Hyou1, Emg1, Pex19,
Trim58, Rnf10, Mmd2, S100a4, Hoxb3, Man2b2, Lats2, Gsto1, Slc35b1, C1s1, Itln1, Khnyn, Cmc4, OR8K5, Snrpd2, Gpx2, Sec24c, Pkn2, Adtrp, Actr6, Depdc1b, Tcf20, Acta1, Ggct, Arrdc4,
Aicda, Cacna1a, Pcdhb12, Galnt10, Pspn, Lag3, Sost, Scube2, Sh2d2a, Actr5, Kirrel3, Bpifb1, TAS2R14, Erich5, Shroom1, Ippk, Stx7, Slc26a5, Clasp1, Hsh2d, Ndufs3, CYP4F2, Pde6a, Sh3tc1, Or2a14,
Lamtor5, Retn, Pcdha9, Tbc1d32, CLDN34, Med19, Ranbp1, Uqcr10, Tmem184b, Sirpb1a, Thsd4, Cpq, S1pr3, Smdt1, Taf10, Tada3, Blnk, Bbs5, Opn5, Arhgap12, Pfkfb1, Or6c76, Dnase2a, Aggf1, Prkd2,
Pdap1, Gapdhs, Coq4, Mageb5, Ppp1r9b, Pdgfrl, Htra1, Krt82, Plekhs1, Cstf2t, Nectin4, Mrpl24, Retnlb, Btbd3, Or2h1, Tyr, Mgat5, Bltp3b, Vstm4, Lrrc66, Nipsnap3a, Gbp2, OR8G5, Usp27x, Adam21,
Ldlr, Cldnd2, Or2d2, Spats1, Gpr107, N4bp3, Spint4, Dbt, Hspb1, Nfatc4, Tmem167, Enkur, Samd5, Hexa, Ankrd13d, Pcsk1n, Epb41l4a, Cltrn, CRIPTO3, Gltpd2, Slc22a14, Mapk9, Slc36a4, Dcst2, HLA-DRA,
Cd7, Oxt, Ky, OR2J2, Olfm3, Shd, Nme6, SPINK9, Safb2, MUC3B, Catsperg2, Brca2, Vwa3b, Rps19bp1, Dbr1, Vmac, Tprn, Hoxa4, Pabpc6, Unc13d, Hs1bp3, Rnf125, Phax, Rbm22, Rom1,
Dnph1, Ppp1r3b, Ecsit, Myadm, Ccdc8, Bid, Tlcd1, Ubxn1, Odf2, Uxt, Cox15, Gmnn, Mrps25, Mlh1, Pla2g2a, Krt7, Acod1, Thy1, Klk11, Rexo2, Stimate, S1pr4, Abhd17c, Rab4b, Tmem238,
Ttc28, Adat3, Meiob, Apof, Bcl7a, Dpp3, Plppr2, Ipp, Cdk2ap1, Nod2, LOC112694756, ZNF747, Nnt, Rdh16, Mrpl35, SLCO1A2, Slc25a42, Dsg2, Cdca4, Zfp30, Slc25a31, Dhx8, RBMY1D, Id1, Vtcn1,
Msrb1, Topaz1, Yipf1, Spaca6, Fmnl3, Pcnx4, Dnajc8, Plaat5, Atic, Sema4b, Ciao3, Gnrhr, VN1R5, Pigk, Kpna2, Ly6k, Krtdap, Gpt, Ltn1, Ankdd1b, Nrf1, Ube2q2, Odf1, Avpr1b, Trappc12,
Pdp2, Mmel1, Tmbim1, Rnf216, Lce1m, Ccdc159, OR1A2, Smarcad1, Cd300ld, Nol3, Exosc6, Smg1, Agbl3, Tsg101, Myrf, Ascc2, Prpsap2, KHDC1L, Hax1, Bpifa1, Or6s1, Pptc7, Ube2e1, Pisd, Psmd5,
Saxo6, Htra2, Kin, Tagap, Gdnf, Cachd1, Or4b1, Itgax, Fam177a, Cysltr1, Mrpl37, Kif21a, Med29, Zfp42, Macrod2, Kcnd3, Ucp1, Hspd1, Lsp1, Timm9, Aagab, Plp2, CALML5, Parp9, Tmem39a,
Sptbn5, Tsen2, Smim22, Trim50, SLCO1B1, Tmem240, Cdkn3, Eif4e, Atp6v0d2, Dnmt3l, Srp54a, Rbp7, Eps8l1, Slc25a4, Acan, Slc9a8, Ogfr, Ift52, Nlrp9b, Gfy, Tmem128, Abcc2, Col3a1, Il12rb1, Prpf19,
Sec14l5, Gtf3c2, Etfdh, Cpped1, Saysd1, Lrig3, Ccdc174, Aifm2, Acsbg1, Gemin7, Mro, Tpst1, Mnx1, Atp6v1f, Pipox, Pabpc1l2b, Spc24, Rnf167, Usp7, Hnrnph2, Cmtm6, Or10q1, Col4a3, Slc17a1, Allc,
Igfbp4, Srsf6, Hspb6, OR5P2, Fcer1g, Tomt, Serpinb6a, Slc5a7, Inmt, Dscc1, Cdc5l, Cela3a, Tmem40, Tpm3, Bub1b, Lrrc3c, Sun1, Rps27a, Sgta, Slc7a4, Btnl2, Zfp451

Set: NR5A1
